Organism: Homo sapiens
Source: Enrichr library Rummagene transcription factors
Set type: gene sets mined from supplementary tables of open-access papers
Resource: https://rummagene.com/

Genes (783):
FZD4, TGFBR2, KCNJ10, MFRP, FAM161A, REEP1, USH1G, KCTD7, AHI1, INPP5E, CNGB1, SYT14, TNFRSF11A, EFEMP2, MAPKAPK3, EMD, LMNA, CFI, LONP1, SLC7A14, XPA, NTF4, TULP1, LAMB3, AGRN,
KLHL7, CEP250, TPP1, PEX12, NOD2, RGS9, COL6A1, MFN2, CYP1B1, POMK, NEUROD1, NR2E3, PEX1, CACNA2D4, COL6A3, FTL, CBS, GNS, FOXC1, DDHD2, ADGRA3, FAH, ATP6V0A2, ACD, RLBP1,
HPS6, IGBP1C, MYLK, KCNV2, AGK, MCOLN1, ERCC2, LRMDA, MYOC, LMX1B, PRKCG, MSMO1, MERTK, RTN4IP1, IFT38, TTLL5, PTCH2, ASRGL1, COX7B, ATM, BBS4, KCND3, SPINK5, FA2H, TCTN1,
SALL1, NPC1, GUCY2D, BBS5, SPATA7, OPN1MW2, MID1, WRAP53, TUB, NIPBL, NPHP4, CREBBP, MAP2K1, PORCN, GALK1, WDPCP, EPHA2, CLN6, SPG11, CYP27A1, FBN2, HCCS, MAN2B1, CHN1, OFD1,
CFL2, MSTN, CNGB3, MTRFR, STIL, RDH12, GBA2, USH1C, TCF4, KIAA1549, GUCA1B, CC2D2A, PHYH, GUCA1ANB-GUCA1A, EBP, CHST6, PEX26, ADAR, TYR, MAPT, CRYAB, NHS, LAMC2, TUBGCP4, TCAP,
CISD2, TSEN54, IDS, TCTN3, PLOD1, POLG2, PRCD, NPHP3, HEXA, PRPF3, BBS1, DDX59, ADGRV1, CA4, MAF, COL9A2, NAGLU, TIMM8A, ATP13A2, PRX, ALMS1, GRK1, FGFR1, NAA10, ZNF644,
SOD2, ADAM9, FKTN, CHST5, HFE, PRPH2, OPN1LW, SLC24A5, PRKG1, GCM2, STK11, RB1, PITPNM3, DRAM2, HMGB3, FBLN5, ABHD5, TLR1, MAK, SGCB, EFEMP1, CAV1, OCRL, MTM1, PTCH1,
UNC119, ERCC1, PTPN11, CDH3, ACVRL1, CHMP1A, RBP4, ABCB6, BBS12, CLN5, SOS1, PHOX2A, SLC4A11, XPC, SNX10, RAD21, SELENON, TBX1, FRMD7, FLVCR1, SCN4A, GBA1, PANK2, LAMB2, ATXN10,
CERKL, LIM2, ITGA7, AGBL5, FBN1, TMEM67, TGFBR1, PRPF4, ZNF408, CACNA1F, PTH, GP1BA, DAG1, IMPG1, DBH, ATF6, TGFB3, BBS9, OPN1SW, SETX, CRYAA, FOXL2, ALDH18A1, MRE11, STRA6,
MKKS, GCNT2, AFG3L2, EXOSC3, TP63, FLNA, ANAPC1, LRP5, TREX1, MYO7A, AP3B1, NOP10, ZNF335, SEPSECS, LCA5, BLOC1S3, ROBO3, CRYBA1, OAT, TRPV4, RAB27A, TMEM138, GMPPB, CABP4, WHRN,
COX10, RDH11, ITGB3, GFER, TRNT1, TLR2, CLCN7, DOK7, TSC2, ADAMTSL4, PRSS56, ITM2B, CEP152, CLRN1, AIPL1, DHCR7, VSX2, CSPP1, MFSD8, DHDDS, SF3B4, IRF6, GM2A, CHMP4BP1, PIK3R1,
NFIX, ITPR1, ARL3, COLEC11, TCOF1, LTBP4, RXYLT1, POC1B, IQCB1, CNBP, KCNH2, RP1L1, NSD1, PDE6H, RARS2, CPAP, ACTA1, HK1, RPGR, RP2, PXDN, NF2, PIGL, TTN, TCIRG1,
BBS2, BCOR, CCM2, DNM2, ZFYVE27, DTHD1, WDR36, EDNRB, SMAD3, KMT2D, HGD, PDZD7, PROM1, CYLD, CTSF, ARL13B, PHF6, MSH2, BMP4, RTN2, ZFYVE26, ERCC8, CRYBA4, COL11A1, SLC24A1,
PEX7, KIF1A, SLC16A12, SNAI2, TSPAN12, SGCD, EDN3, CFH, PDE6C, IFT172, PEX14, PRDM5, LRAT, CST3, ASPM, DYSF, CTC1, KCNJ13, ZNF423, HMCN1, PLK4, SPTBN2, ATXN7, TSEN2, FGF10,
PITX3, B3GALNT2, POMT2, VRK1, IFT27, UBIAD1, TUBGCP6, SLC25A46, DCN, MITF, ABHD12, AGPS, KCNC3, KCNJ2, CEP164, IMPDH1, UCHL1, SPG7, TSC1, NEU1, TMEM216, TGFBI, CRYBB3, SMC1A, WWOX,
ATP7B, NEB, EEF2, TGM6, CEP135, ADAMTS18, RHO, RYR1, GFAP, TEAD1, SLC33A1, CTSA, TRIM37, LZTFL1, RD3, CAPN5, TNFSF11, WASHC5, ERLIN2, ALDH3A2, GPR143, RP1, KIF5A, GRN, OR2W3,
BRAF, SURF1, CIB2, SDCCAG8, SLC26A4, CRYGC, HMX1, GRHPR, PEX6, FUCA1, RGR, ZEB1, SMOC1, GALE, PEX11B, TACO1, PEX2, ZNF513, CRX, POMGNT2, NOTCH2, FSCN2, RAB3GAP2, DNA2, PGK1,
CAV3, KIF11, LRPAP1, MMACHC, WDR19, CTNNA1, OPA3, PCYT1A, IDUA, POMT1, ERCC3, PDE6A, IDH3B, MT-ATP6, TOPORS, KDM6A, CRB1, DNAJC19, ACTB, HSPD1, CHM, NEK2, EMC1, GABRB1, NDP,
CNGA3, CTSD, TTPA, GNAT1, NBAS, CLN8, RPGRIP1, SLC25A4, PPT1, PEX5, KIF7, PYCR1, C1QTNF5, INVS, SEMA3E, HESX1, RGS9BP, GJA8, MYH7, LOXL1, MTTP, VAX1, SIX6, DHX38, OPA1,
CRYBB1, HPS4, KRAS, BAP1, NPHP1, SHH, CRYGS, LTBP2, PRDM13, GNPAT, TTC8, TBC1D20, RDH5, OSTM1, DMPK, LYST, P3H2, CHMP4B, MYOT, GDF6, PRPF6, ACTG1, PEX16, GDF2, DTNBP1,
CYP2U1, HDAC8, NYX, JAM3, KIZ, RIMS1, FMR1, TYRP1, BFSP2, CAPN3, HTRA1, CHAT, RPE65, OPN1MW3, PDE6G, ITGA2B, HYCC1, HOGA1, PDK3, SYNE2, NMNAT1, CEP290, GNPTG, KIF21A, WRN,
OCA2, MVK, WFS1, AUH, MPZ, SLC2A10, TACSTD2, TGFB2, BBIP1, NR2F1, SLC45A2, DNAJC5, RRM2B, FKRP, PITX2, PRPF31, IKBKG, DRD5, SEMA4A, TFAP2A, KCNQ1, BLOC1S6, LAMA2, CFAP410, CRYGB,
MAB21L2, SGCA, SMPD1, ANO10, RS1, TINF2, COL6A2, TFAP2B, RAB3GAP1, ABCC6, ROM1, NHP2, TMEM126A, GALC, AP4M1, ESCO2, COL9A1, TERT, FHL1, PLEC, TMEM231, VCAN, SLC4A4, ATP7A, RCBTB1,
ASAH1, ABCA4, PEX13, OPTN, NRAS, TTR, TLR4, KERA, CNTN1, POLR1C, ANTXR1, POMGNT1, APC, MIP, CX3CR1, TUBB3, GRM6, ERCC6, RAB28, FYCO1, FRAS1, FOXE3, BLM, PCARE, KIT,
FREM1, CRYBB2, VIM, ALDH1A3, BFSP1, PNPLA6, UROD, ARL6, LAMA3, CNNM4, LCAT, TTBK2, PCDH15, HGSNAT, EDARADD, ELOVL4, TPM2, GALNS, TTC21B, CHD7, OPN1MW, RNASEH1, PRIMPOL, COLQ, B4GALNT1,
USH2A, AGXT, B4GAT1, PLA2G6, VSX1, GPR179, ADAMTS17, TNXB, HSPG2, COL8A2, RBP3, KRT12, GNAS, CFAP418, CPLANE1, CRPPA, HARS1, CLN3, SPP2, HPS3, DMD, IGBP1, PAX3, GJA1, CDK5RAP2,
SIL1, COL4A5, BBS10, PAX6, HSF4, COL4A1, B3GLCT, CHRNG, TWIST1, RAF1, SLITRK6, CUBN, EXOSC2, ATP1A3, RARB, COL11A2, HPD, SOX10, COL18A1, TNNT1, ABCA3, CRYBA2, CHRDL1, PDE6B, MC1R,
TSEN34, C2, GJA3, AP5Z1, RAB18, GUSB, GRIP1, COL3A1, ASB10, MYH11, GALT, PRPF8, SYNE1, TAT, IARS2, COASY, IMPG2, PAX2, C9, SOX2, LRIT3, CFB, LARGE1, GLB1, GNB3,
TUBA8, PIKFYVE, OTX2, MKS1, NRL, HYAL1, DHODH, CYP4V2, GDF3, TRPM1, HPS1, C3, PABPN1, ACO2, TRIM32, ATL1, CDH23, MCPH1, PLG, JAG1, ACBD5, ZNF469, ADAMTS10, KIFBP, GUCA1A,
COX15, ARL2BP, FGFR3, SGCG, VHL, B9D1, COL2A1, ELP1, APTX, ABCC2, MTPAP, TMEM237, SAG, RECQL4, BBS7, ACTA2, RAX, IFT140, ADIPOR1, HPS5, TNXA, EPG5, ATP2C1, TCTN2, PEX10,
CYP7B1, EP300, PLA2G5, RP9, TDRD7, BEST1, SALL4, PRPS1, ARSB, MARS2, CRYGD, MANBA, TPM3, GNAT2, CTDP1, GJB2, CEP41, POLG, COL4A4, NPC2, TIMP3, FGFR2, RPGRIP1L, CNGA1, LAMA1,
NIPA1, SNRNP200, CDHR1, PKP1, ANO5, MLPH, MT-ND1, FREM2

Gene set: PMC7401461-iovs-61-3-10 s001.xlsx-Sheet1-SRY SRY
Study: PMC7401461
